# glomerulus development

Organism: Gallus gallus
Source: Gene Ontology annotations
Aspect: biological process
Evidence codes: IBA biological aspect of ancestor; IEA electronic annotation; ISS sequence or structural similarity

The progression of the glomerulus over time from its initial formation until its mature state. The glomerulus is a capillary tuft which forms a close network with the visceral epithelium (podocytes) and the mesangium to form the filtration barrier and is surrounded by Bowman's capsule in nephrons of the vertebrate kidney. The glomerulus is part of the nephron and is restricted to one body segment.

Genes annotated directly (2):
- MYO1E (myosin IE): involved in, IBA
- TCF21 (transcription factor 21): involved in, ISS

Genes annotated directly: involved in, IEA (5):
- PTPRO (protein tyrosine phosphatase, receptor type O)
- HEYL (hes related family bHLH transcription factor with YRPW motif like)
- PLCE1 (phospholipase C epsilon 1)
- WT1 (Wilms tumor 1)
- ENPEP (glutamyl aminopeptidase)

Further genes annotated to more specific terms (20):
- ACTA2 (actin, alpha 2, smooth muscle, aorta)
- AQP1 (aquaporin 1)
- BASP1 (brain abundant membrane attached signal protein 1)
- BMP4 (bone morphogenetic protein 4)
- CD34 (CD34 molecule)
- COL4A3 (collagen type IV alpha 3 chain)
- FGF2 (fibroblast growth factor 2)
- FOXJ1 (forkhead box J1)
- HES1 (hes family bHLH transcription factor 1)
- JAG1 (jagged canonical Notch ligand 1)
- LGR4 (leucine rich repeat containing G protein-coupled receptor 4)
- NOTCH1 (notch 1)
- NOTCH2 (notch 2)
- NPHS2 (NPHS2, podocin)
- OSR1 (odd-skipped related transciption factor 1)
- PDGFRB (platelet derived growth factor receptor beta)
- PECAM1 (platelet and endothelial cell adhesion molecule 1)
- PROM1 (prominin 1)
- SULF1 (sulfatase 1)
- SULF2 (sulfatase 2)

Identifier: GO:0032835
Synonyms: glomerular development
Parent terms: is a animal gross anatomical part developmental process; part of nephron development
Child terms with annotated genes: glomerular basement membrane development (5); glomerular epithelium development (11); glomerulus vasculature development (11); glomerulus morphogenesis (4); metanephric glomerulus development (8)
